Organism: Homo sapiens
Source: Gene Ontology annotations
Aspect: biological process
Further genes annotated only to more specific terms: 780
Evidence codes: IBA biological aspect of ancestor; IDA direct assay; IEA electronic annotation; IMP mutant phenotype; ISS sequence or structural similarity; TAS traceable author statement

Genes annotated directly (19):
- CCNA2 (cyclin A2): involved in, IDA PMID:11746698
- JAK2 (Janus kinase 2): involved in, IDA PMID:19783980
- STT3A (STT3 oligosaccharyltransferase complex catalytic subunit A): involved in, IBA
- RPS6KA5 (ribosomal protein S6 kinase A5): involved in, IMP PMID:12773393; IDA PMID:15010469
- TPST1 (tyrosylprotein sulfotransferase 1): involved in, IDA PMID:9501187
- DCAF1 (DDB1 and CUL4 associated factor 1): involved in, IDA PMID:24140421
- ZDHHC9 (zDHHC palmitoyltransferase 9): involved in, IDA PMID:16000296
- PKN1 (protein kinase N1): involved in, IDA PMID:18066052
- STT3B (STT3 oligosaccharyltransferase complex catalytic subunit B): involved in, IMP PMID:19167329; IMP PMID:22607976; IDA PMID:31296534; IBA
- RPS6KA4 (ribosomal protein S6 kinase A4): involved in, IMP PMID:12773393
- GOLGA7 (golgin A7): involved in, IDA PMID:16000296
- HLCS (holocarboxylase synthetase): involved in, IDA PMID:14613969
- PADI4 (peptidyl arginine deiminase 4): involved in, IMP PMID:15247907; IDA PMID:15339660; IDA (has input RPS2) PMID:21584310
- TTL (tubulin tyrosine ligase): involved in, IMP PMID:25908662
- PDF (peptide deformylase, mitochondrial): involved in, IDA PMID:15489958
- BAZ1B (bromodomain adjacent to zinc finger domain 1B): involved in, IDA PMID:19092802
- CDK2 (cyclin dependent kinase 2): involved in, IDA PMID:11746698
- SUMF1 (sulfatase modifying factor 1): involved in, IDA PMID:21224894; IDA PMID:25931126; TAS; IEA
- METAP1D (methionyl aminopeptidase type 1D, mitochondrial): involved in, IDA (occurs in mitochondrion) PMID:14532271

Genes annotated directly: involved in, TAS (12):
- FN3KRP (fructosamine 3 kinase related protein)
- UBE2M (ubiquitin conjugating enzyme E2 M)
- RNF7 (ring finger protein 7)
- UBA3 (ubiquitin like modifier activating enzyme 3)
- UBE2F (ubiquitin conjugating enzyme E2 F (putative))
- COPS5 (COP9 signalosome subunit 5)
- FN3K (fructosamine 3 kinase)
- FAM20C (FAM20C golgi associated secretory pathway kinase)
- SUMF2 (sulfatase modifying factor 2)
- UCHL3 (ubiquitin C-terminal hydrolase L3)
- RBX1 (ring-box 1)
- SENP8 (SUMO peptidase family member, NEDD8 specific)

Genes annotated directly: involved in, ISS; IEA (4):
RHBDD1, MAP3K12, ATG5, AURKB

Genes annotated directly: involved in, IEA (4):
- SIRT6 (sirtuin 6)
- NAA50 (N-alpha-acetyltransferase 50, NatE catalytic subunit)
- USP34 (ubiquitin specific peptidase 34)
- SIRT2 (sirtuin 2)

Complexes and other annotated entities (1):
- Cyclin A2-CDK2 complex: involved in, IDA PMID:8876165

GO term: post-translational protein modification
The process of covalently altering one or more amino acids in a protein after the protein has been completely translated and released from the ribosome.
Identifier: GO:0043687
Synonyms: post-translational amino acid modification; post-translational modification; posttranslational amino acid modification; posttranslational modification; posttranslational protein modification; PTM
Parent terms: is a protein modification process
Child terms with annotated genes: C-terminal protein amino acid modification (5); post-translational protein acetylation (3); protein poly-ADP-ribosylation (7); protein auto-ADP-ribosylation (12); protein modification by small protein conjugation or removal (771)
